microRNA set: GO0042149 cellular response to glucose starvation
Species: Rattus norvegicus
Database: miEAA, miRWalk GO mature

microRNAs (5):
- rno-miR-30e-5p
- rno-miR-30a-5p
- rno-miR-30b-5p
- rno-miR-30d-5p
- rno-miR-30c-5p
